microRNA set: PLBD2
Species: Homo sapiens
Database: miEAA, NPInter mature

microRNAs (9):
- hsa-miR-596
- hsa-miR-4306
- hsa-miR-185-3p
- hsa-miR-218-1-3p
- hsa-miR-615-3p
- hsa-miR-1827
- hsa-miR-3184-5p
- hsa-miR-1291
- hsa-miR-423-3p
